GNE (Homo sapiens): relations recorded in curated interaction databases

GNE interacts with ACTN1 (IntAct) [PMID 18560563]; ADAMTSL4 (IntAct/BioGRID) [PMID 25416956, 32296183]; BCAR1 (BioGRID) [PMID 33001583]; C22orf39 (IntAct/BioGRID) [PMID 32296183]; C2orf68 (IntAct/BioGRID) [PMID 26186194, 28514442, 33961781]; CENPM (BioGRID) [PMID 33961781]; CFP (IntAct/BioGRID) [PMID 32296183]; CRMP1 (HPRD) [PMID 17118363]; CUL3 (BioGRID) [PMID 35563538]; CYSRT1 (IntAct/BioGRID) [PMID 32296183]; DDX39A (BioGRID) [PMID 32393512]; ECM1 (IntAct/BioGRID) [PMID 32296183]; EGFL7 (IntAct/BioGRID) [PMID 32296183]; ELAVL1 (BioGRID) [PMID 19322201]; EP300 (BioGRID) [PMID 33742100]; FBXW7 (BioGRID) [PMID 33658012]; GABPA (BioGRID) [PMID 22863883]; GAS2L2 (BioGRID) [PMID 33961781]; GRN (IntAct/BioGRID) [PMID 32296183, 32814053]; GTPBP3 (IntAct/BioGRID) [PMID 25416956]; HDAC2 (BioGRID) [PMID 30737378]; HOXA1 (IntAct/BioGRID) [PMID 32296183]; HOXC5 (BioGRID) [PMID 33961781]; KCTD12 (BioGRID) [PMID 22863883]; KDF1 (BioGRID) [PMID 32239614].
GNE interacts with KIAA1549 (HPRD) [PMID 17118363]; KPRP (IntAct/BioGRID) [PMID 32296183]; KRT31 (IntAct/BioGRID) [PMID 25416956, 32296183]; KRT34 (IntAct/BioGRID) [PMID 32296183]; KRT40 (IntAct/BioGRID) [PMID 32296183]; KRT83 (IntAct/BioGRID) [PMID 32296183]; KRT85 (IntAct/BioGRID) [PMID 32296183]; KRT86 (IntAct/BioGRID) [PMID 32296183]; KRTAP1-1 (IntAct/BioGRID) [PMID 32296183]; KRTAP1-3 (IntAct/BioGRID) [PMID 32296183]; KRTAP10-3 (BioGRID) [PMID 25416956]; KRTAP10-5 (IntAct/BioGRID) [PMID 25416956]; KRTAP10-7 (IntAct/BioGRID) [PMID 25416956, 32296183]; KRTAP10-8 (IntAct/BioGRID) [PMID 25416956, 32296183]; KRTAP10-9 (IntAct/BioGRID) [PMID 25416956]; KRTAP11-1 (IntAct/BioGRID) [PMID 32296183]; KRTAP12-3 (IntAct/BioGRID) [PMID 32296183]; KRTAP13-2 (IntAct/BioGRID) [PMID 32296183]; KRTAP13-3 (IntAct/BioGRID) [PMID 32296183]; KRTAP17-1 (IntAct/BioGRID) [PMID 32296183]; KRTAP19-2 (IntAct/BioGRID) [PMID 32296183]; KRTAP19-7 (IntAct/BioGRID) [PMID 32296183]; KRTAP3-1 (IntAct/BioGRID) [PMID 32296183]; KRTAP3-3 (IntAct/BioGRID) [PMID 32296183]; KRTAP4-1 (IntAct/BioGRID) [PMID 32296183].
GNE interacts with KRTAP4-11 (IntAct/BioGRID) [PMID 32296183]; KRTAP4-12 (IntAct/BioGRID) [PMID 25416956]; KRTAP4-4 (IntAct/BioGRID) [PMID 32296183]; KRTAP5-9 (IntAct/BioGRID) [PMID 25416956, 32296183]; KRTAP6-1 (IntAct/BioGRID) [PMID 32296183]; KRTAP6-2 (IntAct/BioGRID) [PMID 32296183]; KRTAP6-3 (BioGRID) [PMID 32296183]; KRTAP9-2 (IntAct/BioGRID) [PMID 25416956, 32296183]; KRTAP9-3 (IntAct/BioGRID) [PMID 32296183]; KRTAP9-8 (IntAct/BioGRID) [PMID 32296183]; LDHB (IntAct) [PMID 18560563]; LGALS3BP (IntAct/BioGRID) [PMID 28514442, 33961781]; MDFI (IntAct/BioGRID) [PMID 32296183]; MGAT5B (BioGRID) [PMID 32296183]; MYC (BioGRID) [PMID 29467282]; NBPF19 (BioGRID) [PMID 32296183]; NID2 (BioGRID) [PMID 32296183]; NOTCH2NLA (IntAct/BioGRID) [PMID 25416956, 31515488, 32296183]; NOTCH2NLC (IntAct) [PMID 32296183]; NTRK1 (BioGRID) [PMID 25921289]; PLA2G10 (IntAct/BioGRID) [PMID 32296183]; PLEKHA4 (BioGRID) [PMID 31091453]; PRICKLE4 (BioGRID) [PMID 32296183]; RAB3GAP1 (BioGRID) [PMID 22863883]; RAB3GAP2 (BioGRID) [PMID 22863883].
GNE interacts with RBM12 (BioGRID) [PMID 22863883]; RPN2 (BioGRID) [PMID 36168628]; SCGN (BioGRID) [PMID 33961781]; SH2B2 (HPRD) [PMID 17118363]; SMARCAD1 (BioGRID) [PMID 22863883]; SPRY1 (IntAct/BioGRID) [PMID 32296183]; SPRY2 (IntAct/BioGRID) [PMID 25416956]; SPRY3 (IntAct/BioGRID) [PMID 32296183]; SSC4D (BioGRID) [PMID 32296183]; SSPOP (HPRD) [PMID 12421765]; TIMM50 (IntAct/BioGRID) [PMID 28514442]; TIPARP (BioGRID) [PMID 35439318]; TRIM27 (IntAct/BioGRID) [PMID 32296183]; TRIM42 (IntAct/BioGRID) [PMID 32296183]; TRIM67 (BioGRID) [PMID 36215168]; TRIP6 (IntAct/BioGRID) [PMID 32296183]; TRMT1L (BioGRID) [PMID 35831314]; TSEN34 (BioGRID) [PMID 22863883]; TSPAN4 (IntAct/BioGRID) [PMID 32296183]; UBE3A (BioGRID) [PMID 29511261]; VCP (BioGRID) [PMID 35562734]; VWC2 (IntAct/BioGRID) [PMID 32296183]; WDR83 (IntAct/BioGRID) [PMID 32296183]; WFS1 (IntAct) [PMID 32814053]; WWOX (IntAct/BioGRID) [PMID 32296183].
GNE interacts with ZBTB16 (HPRD) [PMID 17118363]; ZNF213 (BioGRID) [PMID 33961781]; ZNF764 (IntAct/BioGRID) [PMID 28514442, 33961781]; ZRANB1 (BioGRID) [PMID 33853758].